Organism: Candidozyma auris
Source: Gene Ontology annotations
Aspect: biological process
Evidence codes: IEA electronic annotation

Genes annotated directly: acts upstream of or within, IEA (4):
B9J08_003452, B9J08_004659, CJI97_002791, CJI97_004793

GO term: GABA catabolic process
The chemical reactions and pathways resulting in the breakdown of gamma-aminobutyric acid (GABA).
Identifier: GO:0009450
Synonyms: 4-aminobutanoate catabolic process; 4-aminobutanoate catabolism; 4-aminobutyrate catabolic process; 4-aminobutyrate catabolism; GABA catabolism; gamma-aminobutyric acid breakdown
Parent terms: is a amino acid catabolic process; is a non-proteinogenic amino acid catabolic process
